microRNA set: EIF2B3
Species: Homo sapiens
Database: miEAA, NPInter precursor

microRNAs (1):
- hsa-mir-320a
